MYDGF (Homo sapiens): relations recorded in curated interaction databases

MYDGF interacts with ABCC6 (BioGRID) [PMID 29704455]; ACOT13 (IntAct/BioGRID) [PMID 32296183]; ANXA1 (BioGRID) [PMID 35831314]; ATF2 (IntAct/BioGRID) [PMID 22304920]; BAG6 (IntAct/BioGRID/HPRD) [PMID 16169070]; BROX (BioGRID) [PMID 35831314]; CALR3 (BioGRID) [PMID 34079125]; CFTR (IntAct) [PMID 36012204]; CMBL (BioGRID) [PMID 35831314]; CTSL (BioGRID) [PMID 34709727]; CTSS (BioGRID) [PMID 34709727]; DDIT4L (IntAct) [PMID 32296183]; DPP4 (BioGRID) [PMID 34709727]; E2F4 (BioGRID) [PMID 35253629]; EIF3F (IntAct/BioGRID) [PMID 32296183]; EIF6 (IntAct) [PMID 17353931]; EPHA10 (IntAct/BioGRID) [PMID 35384245]; ESD (BioGRID) [PMID 35831314]; FABP5 (BioGRID) [PMID 35831314]; FHL1 (BioGRID) [PMID 35831314]; FKBP1A (BioGRID) [PMID 35831314]; GATD3 (BioGRID) [PMID 35831314]; GBA1 (BioGRID) [PMID 33961781]; GOT2 (BioGRID) [PMID 35831314]; HPCA (IntAct/BioGRID) [PMID 32296183].
MYDGF interacts with HPCAL1 (IntAct/BioGRID) [PMID 32296183]; HSPA5 (BioGRID) [PMID 33961781]; HSPA8 (BioGRID) [PMID 32687490]; IDI1 (BioGRID) [PMID 35831314]; IGF1R (IntAct/BioGRID) [PMID 35384245]; LACTB2 (BioGRID) [PMID 35831314]; LCN2 (IntAct/BioGRID) [PMID 32296183]; LDB2 (IntAct) [PMID 32296183]; LRRC59 (BioGRID) [PMID 34079125]; LRRK2 (IntAct/BioGRID) [PMID 31046837]; MDM2 (BioGRID) [PMID 24583282]; MOV10 (BioGRID) [PMID 22658674]; NCALD (IntAct/BioGRID) [PMID 32296183]; NDUFV1 (BioGRID) [PMID 35831314]; NUDT19 (BioGRID) [PMID 35831314]; NXF1 (BioGRID) [PMID 22658674]; PCBP3 (BioGRID) [PMID 33961781]; PDIA5 (BioGRID) [PMID 33961781]; PEBP1 (BioGRID) [PMID 31536960]; PFN1 (BioGRID) [PMID 35831314]; PGM1 (BioGRID) [PMID 35831314]; PPIL1 (BioGRID) [PMID 35831314]; RIDA (BioGRID) [PMID 35831314]; SGTA (IntAct/BioGRID) [PMID 25416956, 32296183]; SGTB (IntAct/BioGRID) [PMID 32296183].
MYDGF interacts with SMARCB1 (IntAct) [PMID 30108113]; SNX8 (IntAct/BioGRID) [PMID 30021884]; SOD2 (BioGRID) [PMID 35831314]; TESMIN (IntAct/BioGRID) [PMID 30021884]; TGOLN2 (BioGRID) [PMID 35696571]; TMOD2 (IntAct/BioGRID) [PMID 30021884]; TRAF6 (IntAct) [PMID 17353931]; TRIM67 (BioGRID) [PMID 36215168]; TST (BioGRID) [PMID 35831314]; UBQLN1 (IntAct/BioGRID) [PMID 32296183]; UBQLN2 (IntAct/BioGRID) [PMID 32296183]; UBQLN4 (IntAct/BioGRID/HPRD) [PMID 16713569]; VHL (IntAct) [PMID 17353931]; ZRANB1 (BioGRID) [PMID 35944360].